# Kinome_857

Organism: Homo sapiens
Source: DSigDB
Evidence: kinase inhibitor profiling, Roche panel

Targets (5):
- AKT1 (AKT serine/threonine kinase 1): Ki 6.30957 nM
- CLK2 (CDC like kinase 2): Ki 5.01187 nM
- CLK4 (CDC like kinase 4): Ki 5.01187 nM
- DYRK1A (dual specificity tyrosine phosphorylation regulated kinase 1A): Ki 7.94328 nM
- RPS6KA3 (ribosomal protein S6 kinase A3): Ki 12.5893 nM
